UTP thiamine diphosphokinase activity
Mus musculus, Gene Ontology annotations

Catalysis of the reaction: UTP + thiamine = UMP + thiamine diphosphate.

Identifier: GO:0141200
Parent terms: is a diphosphotransferase activity
Aspect: molecular function
Evidence codes: EXP inferred from experiment; IEA electronic annotation; ISO sequence orthology

Genes annotated directly (1):
- Tpk1 (thiamine pyrophosphokinase): enables, EXP PMID:38547260; IEA; ISO
